# 12036939-Table3

Organism: Homo sapiens
Source: Harmonizome dataset GeneSigDB Published Gene Signatures
Set type: PubMedID
Association: gene-PubMedID associations by PubMedID of publication reporting gene signature
Measurement: association by data aggregation

Genes (209):
CSPG4, MAMLD1, CAST, SEC24C, CKS2, JUNB, CKS1B, CCNF, GYG1, PLAUR, PSEN1, COL6A1, KIF2C, MEF2C, ETV4, PKN1, LMAN2, PKMYT1, KIF14, ZFP36, MTHFD1, MYBL1, GADD45A, PDGFRA, NRG1,
TLE4, DBN1, RPL23, MCM2, HBEGF, PSG11, ESRRA, RHOB, ATF4, CNP, CSNK2A2, CDK9, MICB, HPCA, COPB2, ADGRE5, NT5E, CKAP5, NDRG1, MSN, CUL4A, IL6, RND3, ARPC1B, RNPS1,
CSNK2B, MCL1, HMMR, MAPK6, TM4SF1, KIF11, CTDSP2, SLC29A1, RBBP8, GTF3A, RASA1, CDK1, PRKDC, DLGAP5, TOP2A, PASK, YWHAH, SMC1A, FLNA, SPTAN1, CXCL12, PCK2, COL6A3, GGH, ATP12A,
CASP3, HAS2, MCM6, ITGA5, IFI16, PDIA2, HMGA2, RAD21, FILIP1L, AHNAK, LAMB2, CD3D, RGS4, CCNB1, TGM2, F3, HSPA2, GOLGA4, MPRIP, SRF, FKBP8, IER3, ZBTB17, GMPS, SUPT6H,
RBMS1, DLST, MYL6, IL11, TGIF1, FOXM1, EMP1, SLC2A1, LAMB1, NUTF2, PAK1, SUMO2, H2AX, GNB1, BAK1, ITGA6, CDKN1A, UBE2S, CENPA, SLBP, CCND1, CAPG, CCNA2, UQCRH, RBPMS,
GSTT2B, FERMT2, ARL6IP1, SQSTM1, CSE1L, PLAT, CD3E, IMMT, SSB, HIC1, HSPA4, H4C15, EGR1, RPS15A, NR3C1, RUNX1, GSTP1, MYL9, CTPS1, RFC4, FEN1, UNG, ERCC1, CALM1, TROAP,
ATP5F1C, HNRNPF, CDK5, SNX17, NONO, ACTN1, ATP6V1E1, HNRNPD, KCNC3, CYTH2, NFIC, EFNA3, PYCR1, TRIM32, PCBP2, PTGS2, FLNB, CDC20, HDAC1, PLEC, PRPS2, PDLIM7, SRGN, BCL7B, HSPA5,
DDI2, DUSP5, MPP2, ARHGEF2, TIMP2, KIF23, SLC10A3, CDC34, TPM1, RGS3, ID3, H1-10, NID2, KRT35, PFKM, MYO1E, PCNA, KPNA2, ARF6, RPL27, AMPD2, DDX39A, CDKN2D, DAB2, TTK,
XRCC6, MELK, PLK1, NSDHL, MRPL58, UBE2C, MCM3, MAPK3, HNRNPAB

Study: PMID:12036939
Link: http://genesigdb.org/genesigdb/signaturedetail.jsp?signatureId=12036939-Table3
